Organism: Aspergillus nidulans FGSC A4
Source: Gene Ontology annotations
Aspect: biological process
Evidence codes: IBA biological aspect of ancestor; IEA electronic annotation; IMP mutant phenotype

Genes annotated directly (7):
- ANIA_04265 (condensin subunit BRN1): involved in, IBA; IEA
- ANIA_00326 (uncharacterized protein): involved in, IBA
- ANIA_05899 (condensin subunit SMC2): involved in, IBA; IEA | acts upstream of or within, IMP PMID:12482970
- ANIA_00253 (DNA topoisomerase 1): involved in, IEA
- ANIA_03451 (condensin subunit YCS4): involved in, IBA; IEA
- smc4 (condensin subunit SMC4): involved in, IBA
- ANIA_08056 (condensin subunit YCG1): involved in, IBA; IEA

Further genes annotated to more specific terms (1):
- ANIA_07048 (putative chromosome segregation protein (Pcs1))

GO term: mitotic chromosome condensation
The cell cycle process in which chromatin structure is compacted prior to and during mitosis in eukaryotic cells.
Identifier: GO:0007076
Parent terms: is a chromosome condensation; is a mitotic cell cycle process; part of mitotic sister chromatid segregation
Child terms with annotated genes: mitotic chromosome centromere condensation (1)
